RCC1
Homo sapiens, miEAA, miRTarBase mature

microRNAs (16):
- hsa-miR-103a-3p
- hsa-miR-107
- hsa-miR-124-3p
- hsa-miR-149-5p
- hsa-miR-1825
- hsa-miR-18a-3p
- hsa-miR-193b-3p
- hsa-miR-199a-5p
- hsa-miR-199b-5p
- hsa-miR-4310
- hsa-miR-5190
- hsa-miR-548c-3p
- hsa-miR-5692a
- hsa-miR-7157-5p
- hsa-miR-92a-3p
- hsa-miR-941
